Organism: Mus musculus
Source: Gene Ontology annotations
Aspect: biological process
Evidence codes: IGI genetic interaction; IMP mutant phenotype; ISS sequence or structural similarity

Genes annotated directly (10):
- Ccbe1 (collagen and calcium binding EGF domains 1): involved in, ISS
- Ccm2 (cerebral cavernous malformation 2): acts upstream of or within, IGI with Heg1 PMID:19151727; IMP PMID:19151727
- Chrd (chordin): involved in, IMP PMID:17685487
- Efnb2 (ephrin B2): acts upstream of or within, IMP PMID:18952909
- Eng (endoglin): involved in, IMP PMID:10348742
- Ephb4 (Eph receptor B4): acts upstream of or within, IMP PMID:18952909
- Heg1 (heart development protein with EGF-like domains 1): acts upstream of or within, IGI with Ccm2 PMID:19151727
- Notch1 (notch 1): acts upstream of or within, IMP PMID:18952909
- Notch4 (notch 4): acts upstream of or within, IMP PMID:18952909
- Prox1 (prospero homeobox 1): involved in, IMP PMID:19091769

Further genes annotated to more specific terms (3):
Pitx2, Tbx20, Vegfa

GO term: venous blood vessel morphogenesis
The process in which the anatomical structures of venous blood vessels are generated and organized. Veins are blood vessels that transport blood from the body and its organs to the heart.
Identifier: GO:0048845
Synonyms: venous morphogenesis
Parent terms: is a blood vessel morphogenesis; part of venous blood vessel development
Child terms with annotated genes: coronary vein morphogenesis (2); pulmonary vein morphogenesis (2); superior vena cava morphogenesis (1)
